Organism: Danio rerio
Source: Alliance of Genome Resources disease annotations
Evidence codes: IEA electronic annotation

Associated genes (3):
- ripk4 (receptor-interacting serine-threonine kinase 4): implicated via orthology, IEA based on RIPK4 (Hsa), Ripk4 (Mmu)
- chuk (component of inhibitor of nuclear factor kappa B kinase complex): implicated via orthology, IEA based on CHUK (Hsa)
- irf6 (interferon regulatory factor 6): implicated via orthology, IEA based on IRF6 (Hsa), Irf6 (Mmu)

Disease: popliteal pterygium syndrome
A syndrome characterized by abnormal development of the face, skin and genitals. Clinical expressions of the disease include cleft lip, with or without cleft palate, contractures of the lower extremities, abnormal external genitalia, syndactyly of fingers and/or toes, and a pyramidal skin fold over the hallux nail. It has material basis in mutations in the IRF6 gene on chromosome 1.
Identifier: DOID:0060055
Synonyms: cleft lip-palate, paramedian mucous cysts of the lower lip, popliteal pterygium, digital and genital anomalies; facio-genito-popliteal syndrome; faciogenitopopliteal syndrome; popliteal web syndrome; PPS
Parent terms: is a autosomal dominant disease; is a syndactyly; is a cleft palate; is a Urogenital Abnormalities; is a Lower Extremity Deformities, Congenital; is a Eye Abnormalities; is a cleft lip
